GO term: cannabinoid signaling pathway
Species: Canis lupus familiaris
Database: Gene Ontology annotations
Description: A G protein-coupled receptor signaling pathway initiated by a cannabinoid binding to its receptor on the cell surface, and ending with the regulation of a downstream cellular process, e.g. transcription. Cannabinoids are a class of diverse chemical compounds that include the endocannabinoids and the phytocannabinoids.
Identifier: GO:0038171
Synonyms: cannabinoid receptor signaling pathway; cannabinoid-activated signaling pathway; cannabinoid-mediated signaling pathway
Parent terms: is a G protein-coupled receptor signaling pathway
Aspect: biological process
Evidence codes: IEA electronic annotation

Genes annotated directly (2):
- GPR55 (G protein-coupled receptor 55): involved in, IEA
- CNR2 (cannabinoid receptor 2): involved in, IEA
